Disease: progressive multifocal leukoencephalopathy
Species: Homo sapiens
Database: Rat Genome Database disease ontology annotations
Description: A viral infectious disease that involves reactivation of JC polyomavirus (Betapolyomavirus secuhominis) in immune-compromised individuals which causes the loss of white matter (which is made up of myelin, a substance the surrounds and protects nerve fibers) in multiple areas of the brain. The symptoms include hemiparesis, aphasia, dysarthria, hemianopia, cognitive impairment and coma.
Identifier: DOID:643
Synonyms: JC polyomavirus encephalitis; JC polyomavirus encephalopathies; JC polyomavirus encephalopathy; PML; progressive multifocal leukoencephalopathies
Parent terms: is a demyelinating disease; is a viral encephalitis; is a Polyomavirus Infections; is a Leukoencephalopathies; is a Slow Virus Diseases
Evidence codes: IEP expression pattern

Genes annotated directly (1):
- NEFL (neurofilament light chain): IEP PMID:30761586; IEP PMID:33903203
